Cilium Assembly
Rattus norvegicus, Reactome, Enrichment Map gene sets

Identifier: R-RNO-5617833.1
Note: members projected from human orthologs

Genes (171):
Actr1a, Ahi1, Akap9, Alms1, Arf4, Arl13b, Arl3, Arl6, Asap1, Atat1, B9d1, B9d2, Bbs1, Bbs2, Bbs4, Bbs5, Bbs7, Bbs9, C2cd3, Cc2d2a, Ccp110, Cdk1, Cdk5rap2, Cep131, Cep135,
Cep152, Cep162, Cep164, Cep192, Cep250, Cep290, Cep41, Cep43, Cep57, Cep63, Cep70, Cep72, Cep76, Cep78, Cep83, Cep89, Cep97, Cetn2, Ckap5, Clasp1, Cnga2, Cnga4, Cngb1, Cpap, Csnk1d,
Csnk1e, Dctn1, Dctn2, Dctn3l1, Dync1h1, Dync1i2, Dync2h1, Dync2i1, Dync2i2, Dync2li1, Dynll1, Dynll2, Dynlrb1, Dynlrb2, Dynlt2, Dynlt5, Exoc1, Exoc2, Exoc3, Exoc4, Exoc5, Exoc6, Exoc7, Exoc8, Fbf1,
Gbf1, Haus1, Haus4, Haus5, Haus6, Haus7, Haus8, Hsp90aa1, Ift122, Ift140, Ift172, Ift20, Ift22, Ift25, Ift27, Ift38, Ift43, Ift46, Ift52, Ift54, Ift56, Ift57, Ift70a1, Ift70a2, Ift70b,
Ift74, Ift80, Ift81, Ift88, Inpp5e, Iqcb1, Kif17, Kif24, Kif3a, Kif3b, Kif3c, Kifap3, Lztfl1, Mapre1, Mark4, Mchr1, Mks1, Nde1, Nedd1, Nek2l1, Ninl, Nphp1, Nphp3, Nphp4, Odf2,
Ofd1, Pafah1b1, Pcm1, Pcnt, Pde6d, Pkd1, Pkd2, Plk1, Plk4, Ppp2r1a, Prkaca, Prkar2b, Rab11a, Rab3ip, Rab8a, Rho, Rp2, Rpgrip1l, Sclt1, Sdccag8, Septin2, Sfi1, Smo, Ssna1, Sstr3,
Tctn1, Tctn2, Tctn3, Tmem216, Tmem67, Tnpo1, Trip11, Ttbk2, Ttc21b, Ttc8, Tuba1a, Tuba4a, Tubb4a, Tubb4b, Tubb5, Tubg1, Unc119b, Wdr19, Wdr35, Ywhae, Ywhag
